# Abnormal Muscle Fiber Morphology MP:0004087

Organism: Mus musculus
Source: Enrichr library MGI Mammalian Phenotype Level 4 2024
Set type: genes associated with a phenotype
Resource: http://www.informatics.jax.org/

Genes (33):
Hspb8, Sod1, Six1, Stub1, Cisd2, Myo18a, Neb, Gaa, Slc6a6, Cacna1s, Samd4, Syne1, Cav3, Ep300, Flnc, Opa1, Acta1, Col15a1, Mapk14, Barx2, Psap, Nog, Synm, Sgca, Klhl31,
Chkb, Col6a3, Mpo, Scn4a, Thbs1, Cd47, Tnnt1, Ryr1
